# Buspirone

Organism: Homo sapiens
Source: Enrichr library PhenGenI Association 2021
Set type: genes mapped to variants associated with a trait
Resource: https://www.ncbi.nlm.nih.gov/gap/phegeni

Genes (19):
CASC11 CASC8 DMD DTWD1 FOXD2 GGA1 HNRNPA1P4 HSP90AB2P LGALS2 LINC00276 LOC101927174 NTMT1 RALYL RLIMP3 RNA5SP156 RPL21P24 RPS26P51 TMEM114 ZDHHC14
